Lophocebus aterrimus: curated Gene Ontology annotations
Source: UniProt-GOA
Evidence codes: ISS sequence or structural similarity

C-C chemokine receptor activity (molecular function, GO:0016493)
- CCR5 (C-C chemokine receptor type 5): enables, ISS

copper ion binding (molecular function, GO:0005507)
- PRNP (Major prion protein): enables, ISS

Golgi apparatus (cellular component, GO:0005794)
- PRNP: located in, ISS

external side of plasma membrane (cellular component, GO:0009897)
- CCR5: located in, ISS

membrane raft (cellular component, GO:0045121)
- PRNP: colocalizes with, ISS

plasma membrane (cellular component, GO:0005886)
- CCR5: located in, ISS
- PRNP: located in, ISS
